Organism: Homo sapiens
Source: Harmonizome dataset Reactome Pathways 2014
Set type: pathway

Genes (19):
BUB1B ANAPC4 CDC16 ANAPC7 ANAPC10 ANAPC5 MAD1L1 ANAPC11 CDC27 UBE2D1 UBE2E1 BUB3 MAD2L1 ANAPC1 CDC20 UBE2C ANAPC2 CDC26 CDC23

Set: Mitotic Spindle Checkpoint
A mitotic cell cycle checkpoint that originates from the spindle and delays the metaphase/anaphase transition of a mitotic nuclear division until the spindle is correctly assembled and oriented, the completion of anaphase until chromosomes are attached to the spindle, or mitotic exit and cytokinesis when the spindle does not form. (Gene Ontology, GO_0071174)
Link: http://www.reactome.org/PathwayBrowser/#/R-HSA-69618
